Organism: Caenorhabditis elegans
Source: WormEnrichr library KEGG 2019
Set type: genes taking part in a curated pathway

Genes (991):
aars-1, aars-2, B0212.t1, B0228.t1, B0244.t1, B0244.t3, B0285.t1, B0344.t1, B0344.t2, B0344.t3, B0350.t1, B0395.t1, B0491.t1, B0491.t2, B0513.t1, C01C4.5, C02B4.8, C02B4.t1, C02B4.t2, C02D4.t1, C03A3.8, C03A3.t1, C03B1.16, C04A11.t1, C04A2.11,
C04A2.t1, C04C11.8, C04E7.7, C04E7.t1, C04F12.t1, C04F2.t1, C05C9.7, C05C9.t1, C05C9.t2, C05E7.t1, C05E7.t2, C05E7.t3, C05G6.t1, C06B8.15, C06B8.t1, C06B8.t2, C06B8.t3, C06E4.20, C06E4.t1, C06G1.11, C06G1.15, C06G1.t1, C06G1.t2, C06G1.t3, C06G1.t4,
C06G4.7, C06G4.t1, C09B9.80, C09B9.t1, C09G12.t1, C10G8.9, C10G8.t1, C11E4.t1, C11G10.t1, C12C8.5, C12C8.7, C12C8.t1, C12C8.t2, C12C8.t3, C12C8.t4, C12C8.t5, C12C8.t6, C13B4.5, C13B4.t1, C14B9.13, C14B9.14, C14B9.t1, C14B9.t2, C14F11.16, C14F11.t1,
C15C6.5, C15C6.t1, C16B8.8, C16B8.t1, C16B8.t2, C16B8.t3, C16C8.24, C16C8.t1, C16C8.t2, C16D9.12, C16D9.13, C16D9.14, C16D9.t2, C16D9.t3, C16D9.t4, C16H3.6, C16H3.7, C16H3.t1, C16H3.t2, C17D12.10, C17D12.15, C17D12.t1, C17D12.t2, C17D12.t3, C18A11.13,
C18A11.t1, C18A11.t2, C18D4.t1, C24H11.13, C24H11.t1, C25F6.23, C25F6.t1, C25F6.t2, C25F6.t3, C25F6.t4, C26G2.7, C26G2.t1, C27A12.12, C27A12.t1, C27A2.10, C27A2.t1, C28A5.10, C28A5.11, C28A5.12, C28A5.t1, C28A5.t2, C28A5.t3, C28G1.7, C28G1.8, C28G1.t1,
C28G1.t2, C28G1.t3, C28G1.t4, C29F4.t1, C29F7.9, C29F7.t1, C29F7.t2, C29F7.t3, C30E1.t1, C31E10.t1, C33G3.t1, C33G3.t2, C33G3.t3, C35E7.t1, C36C9.t2, C36F7.t2, C36F7.t3, C37A2.t1, C37A5.12, C37A5.t1, C38C6.9, C38C6.t1, C39D10.14, C39D10.17, C39D10.t1,
C39D10.t2, C40C9.6, C40C9.9, C40C9.t1, C40C9.t2, C40H5.13, C40H5.t1, C42D8.14, C42D8.t1, C43G2.30, C43G2.t1, C43G2.t2, C44B7.15, C44B7.t1, C47E8.t1, C48C5.6, C48C5.7, C48C5.t1, C48C5.t2, C48C5.t3, C48C5.t4, C49F5.t1, C52E12.8, C52E12.t1, C52E12.t3,
C52G5.t1, C53C7.6, C53C7.t1, C53C7.t2, C53C7.t3, C53D6.t1, C56G3.3, C56G3.t1, C56G7.4, C56G7.t1, cars-1, D1009.t1, D1009.t2, dars-1, dars-2, DY3.t1, E01H11.t1, E03E2.2, E03E2.t1, E03E2.t2, E03E2.t3, ears-1, ears-2, F01G12.15, F01G12.t1,
F02D10.11, F02D10.14, F02D10.t2, F02D10.t3, F02E11.t1, F02H6.72, F02H6.t1, F08F1.14, F08F1.19, F08F1.t1, F08F1.t2, F08F1.t3, F08G5.15, F08G5.18, F08G5.21, F08G5.t1, F08G5.t2, F08G5.t3, F09B9.7, F09B9.t1, F09B9.t2, F10C1.16, F10C1.18, F10C1.t1, F10C1.t2,
F11A1.11, F11A1.t1, F11A1.t2, F11A5.20, F11A5.t1, F11H8.t1, F12D9.13, F12D9.18, F12D9.5, F12D9.t1, F12D9.t2, F12D9.t3, F12D9.t4, F12D9.t5, F12D9.t6, F13G11.145, F13G11.t1, F14B4.4, F14B4.t1, F14B4.t2, F14B6.t1, F14B6.t2, F14B8.t1, F14F7.6, F14F7.t1,
F14H8.10, F14H8.t1, F15A8.15, F15A8.17, F15A8.t1, F15A8.t2, F15B9.14, F15B9.t1, F15D3.t1, F15G9.8, F15G9.9, F15G9.t1, F15G9.t2, F15H9.t1, F16F9.t1, F17A2.t1, F17H10.8, F17H10.t1, F18C5.t1, F18G5.t1, F18G5.t2, F19H6.t1, F21A3.10, F21A3.t2, F21C3.t1,
F22B7.15, F22B7.16, F22B7.t1, F22B7.t2, F22B7.t3, F22B7.t4, F22B7.t5, F22F1.5, F22F1.6, F22F1.7, F22F1.8, F22F1.9, F22F1.t1, F22F1.t2, F22F1.t3, F22F1.t4, F22F1.t5, F22F1.t6, F22F1.t7, F22F1.t8, F22F1.t9, F22G12.9, F22G12.t1, F22G12.t2, F22H10.9,
F22H10.t1, F23A7.t1, F23D12.t1, F23D12.t2, F23G4.t1, F25F6.3, F25F6.t1, F25F6.t2, F27B10.3, F27B10.t1, F27D4.t1, F27D9.9, F27E11.t1, F28F5.t1, F28F8.11, F28F8.12, F28F8.t1, F28F8.t2, F28F8.t3, F28F8.t4, F28H6.9, F28H6.t1, F28H6.t2, F28H6.t3, F28H6.t4,
F28H6.t5, F28H6.t6, F28H6.t7, F29C4.12, F29C4.t1, F30F8.t1, F31B12.6, F31B12.t1, F31E9.t1, F32A6.t1, F32B4.t1, F33D11.14, F33D11.15, F33D11.t1, F33D11.t2, F33G12.t1, F34H10.7, F34H10.t1, F35A5.10, F35A5.t1, F35H8.10, F35H8.t1, F36D4.10, F36D4.12, F36D4.t1,
F36D4.t2, F38E9.7, F38E9.t1, F38E9.t2, F38G1.5, F38G1.t1, F38G1.t2, F39B1.4, F39B1.5, F39B1.t1, F39B1.t2, F40H6.7, F40H6.t1, F41A4.3, F41A4.t1, F41D9.15, F41D9.6, F41D9.t1, F41D9.t2, F41D9.t3, F41D9.t4, F42A10.11, F42A10.12, F42A10.t1, F42A10.t2,
F42D1.t1, F42F12.t1, F42G10.4, F42G10.t1, F42H10.10, F42H10.t1, F43C9.5, F43C9.t1, F43E12.t1, F44A2.10, F44A2.t1, F45G2.12, F45G2.t1, F46F2.t1, F46G11.11, F46G11.14, F46G11.t1, F46G11.t2, F47A4.t1, F47E1.12, F47E1.13, F47E1.t1, F47E1.t2, F47G6.6, F47G6.t1,
F48E3.t1, F49C5.13, F49C5.14, F49C5.15, F49C5.t1, F49C5.t2, F49C5.t3, F49C5.t4, F49D11.12, F49D11.13, F49D11.t1, F49D11.t2, F49E11.t1, F49E11.t2, F49E2.t1, F49E7.t1, F49E7.t2, F49E7.t3, F52C9.10, F52C9.t1, F52E10.10, F52E10.6, F52E10.7, F52E10.9, F52E10.t1,
F52E10.t2, F52E10.t3, F52E10.t4, F52E10.t5, F52H2.10, F52H2.t1, F52H2.t2, F53B6.11, F53B6.t1, F53F8.10, F53F8.t1, F54D12.t1, F54F7.12, F54F7.13, F54F7.t1, F54F7.t2, F55F3.6, F55F3.8, F55F3.t1, F55F3.t2, F55G7.6, F55G7.t1, F55G7.t2, F56C11.t1, F56C3.t1,
F56D12.t1, F56D12.t4, F56F10.10, F56F10.t1, F56F3.t1, F56F4.10, F56F4.11, F56F4.t1, F56F4.t2, F57F5.7, F57F5.t1, F57G12.t1, F57G12.t2, F57G8.12, F57G8.13, F57G8.t1, F57G8.t2, F57G8.t3, F57G8.t4, F58D5.t1, F59C12.11, F59C12.7, F59C12.9, F59C12.t1, F59C12.t2,
F59C12.t3, fars-1, fars-2, fars-3, gars-1, glp-4, H06A10.3, H06A10.t1, H08J11.11, H08J11.13, H08J11.5, H08J11.6, H08J11.7, H08J11.t1, H08J11.t2, H08J11.t3, H08J11.t4, H08J11.t5, H17B01.t1, H35N09.3, H35N09.4, H35N09.t1, H35N09.t2, hars-1, iars-1,
iars-2, K01A11.6, K01A11.t1, K01A12.5, K01A12.9, K01A12.t1, K01A12.t2, K01A12.t3, K01A12.t4, K01A12.t5, K02A4.4, K02A4.9, K02A4.t1, K02A4.t2, K02B12.11, K02B12.t1, K02D7.8, K02D7.t1, K02E11.t1, K02E2.15, K02E2.t1, K03B8.18, K03B8.t1, K03E6.8, K03F8.3,
K03F8.t1, K03H6.t1, K04A8.t2, K04A8.t3, K04C2.10, K04C2.9, K04C2.t1, K04C2.t2, K04C2.t3, K05G3.t1, K06A4.13, K06A4.t1, K07A1.19, K07A1.t1, K07C10.5, K07C10.t1, K08B5.4, K08B5.5, K08B5.t1, K08B5.t2, K08E7.12, K08E7.t1, K08H2.t1, K09A11.t1, K09C6.t1,
K09C8.11, K09C8.t1, K10C8.5, K10C8.t1, K11C4.11, K11C4.t1, K11E4.10, K11E4.11, K11E4.7, K11E4.9, K11E4.t1, K11E4.t2, K11E4.t3, K11E4.t4, K11E4.t5, K11E4.t6, K11H3.11, K11H3.9, K11H3.t1, K11H3.t2, K12H4.10, K12H4.t1, kars-1, lars-1, lars-2,
M01E10.5, M01E10.t1, M01E10.t2, M01E5.8, M01E5.t1, M02F4.12, M02F4.t1, M02F4.t2, M03A1.12, M03A1.t1, M163.20, M163.t2, M57.t1, mars-1, nars-1, nars-2, pars-1, pars-2, pstk-1, qars-1, R01H5.2, R01H5.t1, R02E12.t1, R03E1.5, R03E1.t1,
R03E1.t2, R04B3.t1, R04B3.t2, R04D3.13, R04D3.14, R04D3.t1, R04D3.t2, R04D3.t3, R04D3.t4, R04D3.t5, R04E5.13, R04E5.14, R04E5.16, R04E5.17, R04E5.t1, R04E5.t2, R04E5.t3, R04E5.t4, R04E5.t5, R04E5.t6, R04F11.t1, R09E10.15, R09E10.t1, R11.7, R11.t1,
R11.t2, R11.t3, R11.t4, R11B5.3, R11B5.8, R11B5.t1, R11B5.t2, R11B5.t3, R11G10.t1, R11G10.t2, R148.t1, rars-1, rars-2, rte-1, rte-2, rte-3, rte-4, rte-5, rtw-5, rtw-6, sars-1, sars-2, secs-1, sup-21, sup-24,
sup-28, sup-29, sup-5, sup-7, T01B4.4, T01B4.6, T01B4.7, T01B4.8, T01B4.t1, T01B4.t2, T01B4.t3, T01B4.t4, T01C1.9, T01C1.t1, T01G1.t1, T01G1.t2, T02G6.12, T02G6.t1, T03E6.13, T03E6.t1, T03G6.t1, T04D3.10, T04D3.t1, T04D3.t2, T04D3.t3,
T04D3.t4, T04F8.15, T04F8.t1, T05A8.10, T05A8.9, T05A8.t1, T05A8.t2, T05H4.t1, T05H4.t2, T06H11.17, T06H11.18, T06H11.t1, T06H11.t2, T06H11.t3, T07D10.t1, T07H6.t1, T07H6.t2, T08A9.15, T08A9.t1, T09B4.19, T09B4.t1, T09B4.t2, T09F5.t1, T10B10.13, T10B10.14,
T10B10.t1, T10B10.t2, T10B9.t1, T13B5.t1, T14B4.t1, T14F9.t1, T14G8.t1, T15B12.t1, T16D1.t1, T18D3.t1, T19C4.19, T19C4.t1, T21B4.19, T21B4.t1, T21H8.t1, T22A3.11, T22A3.t1, T22A3.t2, T22A3.t3, T22A3.t4, T22C1.t1, T22C8.9, T22C8.t1, T22F3.t1, T22F3.t2,
T22F3.t3, T22F3.t4, T22F7.t1, T23F1.8, T23F1.9, T23F1.t1, T23F1.t2, T23H4.t1, T25B6.10, T25B6.t1, T25B6.t2, T25D1.4, T25D1.t1, T25D1.t2, T25E4.3, T25E4.t1, T26C11.t1, T27B1.3, T27B1.t1, T28B4.14, T28B4.t1, T28B4.t2, T28C12.t1, T28D6.t1, T28D6.t2,
T28F2.t1, tars-1, vars-1, VW02B12L.t1, VW02B12L.t2, W01H2.t1, W02G9.7, W02G9.9, W02G9.t1, W02G9.t2, W02H3.t1, W03C9.11, W03C9.t1, W03G11.t1, W03H1.t1, W06D4.9, W06D4.t1, W06G6.18, W06G6.19, W06G6.t1, W06G6.t2, W06G6.t3, W07G4.t1, W09D6.10, W09D6.t1,
W09D6.t2, W09G10.t1, W09G10.t2, W09G10.t3, W10G11.t1, W10G11.t2, wars-1, Y104H12A.t1, Y105C5A.t1, Y105C5A.t2, Y105C5B.t1, Y105C5B.t2, Y105C5B.t3, Y105C5B.t4, Y105E8A.20, Y106G6D.t1, Y110A2AL.t1, Y110A2AL.t2, Y116F11A.9, Y116F11A.t1, Y119D3B.24, Y119D3B.t1, Y17G9A.t1, Y18H1A.t1, Y22D7AL.17,
Y22D7AL.t3, Y22D7AL.t4, Y25C1A.t1, Y25C1A.t2, Y32B12B.t1, Y32B12B.t2, Y34B4A.t1, Y37A1B.334, Y37A1B.t1, Y37B11A.4, Y37B11A.5, Y37B11A.t2, Y37E11AL.16, Y37E11B.t1, Y37E11B.t2, Y37F4.t1, Y37F4.t2, Y38E10A.31, Y38E10A.t1, Y38H6A.10, Y38H6A.t1, Y39A1A.29, Y39A1A.t1, Y39B6A.70, Y39B6A.81,
Y39B6A.t10, Y39B6A.t9, Y39G10AL.5, Y39G10AL.t1, Y40C5A.16, Y40H7A.308, Y40H7A.309, Y40H7A.t1, Y40H7A.t2, Y41D4A.6, Y43D4A.t1, Y43D4A.t2, Y43F4A.5, Y43F4A.6, Y43F4A.t1, Y43F4A.t2, Y46G5A.45, Y46G5A.t1, Y47C4A.t1, Y47C4A.t2, Y49E10.32, Y49E10.t1, Y4C6B.98, Y4C6B.t1, Y4C6B.t2,
Y4C6B.t3, Y51B9A.t1, Y51H4A.t1, Y51H4A.t2, Y51H4A.t3, Y51H4A.t4, Y51H4A.t5, Y51H4A.t6, Y51H4A.t7, Y51H7BR.9, Y51H7BR.t1, Y53C10A.16, Y53C10A.17, Y53C10A.18, Y53C10A.t1, Y53C10A.t3, Y53C12A.12, Y53C12A.t1, Y54G2A.65, Y54G2A.70, Y54G2A.t1, Y54G2A.t2, Y54G2A.t3, Y54G2A.t4, Y54G2A.t5,
Y55F3BR.16, Y55F3BR.t1, Y57A10B.8, Y57A10B.t1, Y57A10C.t1, Y57G11B.t1, Y57G11C.t1, Y59E1B.5, Y59E1B.t2, Y60C6A.t1, Y65A5A.26, Y65A5A.t1, Y65A5A.t2, Y65A5A.t3, Y65A5A.t4, Y66D12A.29, Y66D12A.7, Y66D12A.t1, Y67D2.t1, Y69A2AR.41, Y69A2AR.t1, Y69A2AR.t2, Y70C5A.5, Y70C5A.t1, Y71H2AM.t1,
Y73B3A.t1, Y73B6BL.283, Y73B6BL.t1, Y73F8A.t1, Y73F8A.t3, Y73F8A.t4, Y75D11A.t2, Y76A2B.t1, Y76A2B.t2, Y77E11A.t3, Y7A5A.14, Y7A5A.15, Y7A5A.16, Y7A5A.18, Y7A5A.19, Y7A5A.t1, Y7A5A.t2, Y7A5A.t3, Y7A5A.t4, Y7A5A.t5, Y7A9D.62, Y7A9D.63, Y7A9D.66, Y7A9D.t1, Y7A9D.t2,
Y7A9D.t3, Y82E9BR.t1, Y92C3A.5, Y92C3A.9, Y92C3A.t2, Y92C3A.t3, Y92H12A.8, Y92H12A.t1, Y95B8A.13, Y95B8A.t1, Y95D11A.4, Y95D11A.t1, Y97E10C.t1, yars-1, yars-2, ZC132.10, ZC132.t1, ZC412.12, ZC412.t1, ZC412.t2, ZC449.10, ZC449.t1, ZC455.14, ZC455.t1, ZK1067.t1,
ZK154.8, ZK154.t1, ZK154.t2, ZK154.t3, ZK154.t4, ZK154.t5, ZK262.17, ZK262.t1, ZK380.t1, ZK39.t1, ZK507.t1, ZK563.8, ZK563.t1, ZK617.10, ZK617.t1, ZK622.6, ZK622.8, ZK622.t1, ZK678.10, ZK678.11, ZK678.t1, ZK678.t2, ZK678.t3, ZK678.t4, ZK783.8,
ZK783.t1, ZK822.t1, ZK899.10, ZK899.t1, ZK970.10, ZK970.11, ZK970.t1, ZK970.t2, ZK970.t3, ZK970.t4, ZK994.10, ZK994.11, ZK994.9, ZK994.t1, ZK994.t2, ZK994.t3

Gene list: Aminoacyl-tRNA biosynthesis
